Organism: Homo sapiens
Source: Harmonizome dataset Sanger Dependency Map Cancer Cell Line Proteomics
Set type: cell line
Association: gene-cell line associations by differential expression of genes across cell lines
Measurement: protein expression by mass spectrometry

Higher abundance (98):
- DSC3 (desmocollin 3)
- BCAM (basal cell adhesion molecule (Lutheran blood group))
- COA3 (cytochrome c oxidase assembly factor 3)
- NPC1 (NPC intracellular cholesterol transporter 1)
- NFS1 (NFS1 cysteine desulfurase)
- KYNU (kynureninase)
- PDE3A (phosphodiesterase 3A)
- C1D (C1D nuclear receptor corepressor)
- PC (pyruvate carboxylase)
- UQCRB (ubiquinol-cytochrome c reductase binding protein)
- RREB1 (ras responsive element binding protein 1)
- NUDT8 (nudix hydrolase 8)
- ASL (argininosuccinate lyase)
- MKKS (MKKS centrosomal shuttling protein)
- NR4A2 (nuclear receptor subfamily 4 group A member 2)
- B4GALT5 (beta-1,4-galactosyltransferase 5)
- PTCD3 (pentatricopeptide repeat domain 3)
- HECTD3 (HECT domain E3 ubiquitin protein ligase 3)
- SFXN1 (sideroflexin 1)
- SLC3A2 (solute carrier family 3 member 2)
- CTNNBL1 (catenin beta like 1)
- TDRKH (tudor and KH domain containing)
- PRDX5 (peroxiredoxin 5)
- NTPCR (nucleoside-triphosphatase, cancer-related)
- CLPX (caseinolytic mitochondrial matrix peptidase chaperone subunit X)
- AMOT (angiomotin)
- KRT17 (keratin 17)
- SLC25A12 (solute carrier family 25 member 12)
- PLRG1 (pleiotropic regulator 1)
- SLC39A10 (solute carrier family 39 member 10)
- PLGRKT (plasminogen receptor with a C-terminal lysine)
- SNRPA1 (small nuclear ribonucleoprotein polypeptide A')
- CNOT12 (CCR4-NOT transcription complex subunit 12)
- DSN1 (DSN1 component of MIS12 kinetochore complex)
- TCOF1 (treacle ribosome biogenesis factor 1)
- IGF1R (insulin like growth factor 1 receptor)
- CSTF3 (cleavage stimulation factor subunit 3)
- ACSF2 (acyl-CoA synthetase family member 2)
- KRT10 (keratin 10)
- SOD2 (superoxide dismutase 2)
- DSP (desmoplakin)
- NUMA1 (nuclear mitotic apparatus protein 1)
- MRPL40 (mitochondrial ribosomal protein L40)
- SLC39A6 (solute carrier family 39 member 6)
- HTATIP2 (HIV-1 Tat interactive protein 2)
- NDUFV3 (NADH:ubiquinone oxidoreductase subunit V3)
- VDAC2 (voltage dependent anion channel 2)
- LMAN2 (lectin, mannose binding 2)
- SYNE2 (spectrin repeat containing nuclear envelope protein 2)
- COMTD1 (catechol-O-methyltransferase domain containing 1)
- EPPK1 (epiplakin 1)
- CLTB (clathrin light chain B)
- TMA16 (translation machinery associated 16 homolog)
- CSTF1 (cleavage stimulation factor subunit 1)
- MRRF (mitochondrial ribosome recycling factor)
- COQ9 (coenzyme Q9)
- TOMM6 (translocase of outer mitochondrial membrane 6)
- ERP44 (endoplasmic reticulum protein 44)
- BICD2 (BICD cargo adaptor 2)
- IDH3B (isocitrate dehydrogenase (NAD(+)) 3 non-catalytic subunit beta)
- SAR1B (secretion associated Ras related GTPase 1B)
- TMCO1 (transmembrane and coiled-coil domains 1)
- TOMM22 (translocase of outer mitochondrial membrane 22)
- NDUFB9 (NADH:ubiquinone oxidoreductase subunit B9)
- SCAMP2 (secretory carrier membrane protein 2)
- TPR (translocated promoter region, nuclear basket protein)
- CEBPB (CCAAT enhancer binding protein beta)
- CAPN7 (calpain 7)
- DDR1 (discoidin domain receptor tyrosine kinase 1)
- THOC1 (THO complex subunit 1)
- TOMM20 (translocase of outer mitochondrial membrane 20)
- MIPEP (mitochondrial intermediate peptidase)
- LOC101929355
- IDH3A (isocitrate dehydrogenase (NAD(+)) 3 catalytic subunit alpha)
- TANC1 (tetratricopeptide repeat, ankyrin repeat and coiled-coil containing 1)
- AARS2 (alanyl-tRNA synthetase 2, mitochondrial)
- CCAR1 (cell division cycle and apoptosis regulator 1)
- AK3 (adenylate kinase 3)
- PPCDC (phosphopantothenoylcysteine decarboxylase)
- CSTF2T (cleavage stimulation factor subunit 2 tau variant)
- COX4I1 (cytochrome c oxidase subunit 4I1)
- PAF1 (PAF1 component of Paf1/RNA polymerase II complex)
- FTH1 (ferritin heavy chain 1)
- SLC7A5 (solute carrier family 7 member 5)
- TRAPPC12 (trafficking protein particle complex subunit 12)
- PTGES2 (prostaglandin E synthase 2)
- ZCCHC8 (zinc finger CCHC-type containing 8)
- DIDO1 (death inducer-obliterator 1)
- UHRF2 (ubiquitin like with PHD and ring finger domains 2)
- THOC6 (THO complex subunit 6)
- KRT5 (keratin 5)
- MAP7 (microtubule associated protein 7)
- ATP1B3 (ATPase Na+/K+ transporting subunit beta 3)
- XPR1 (xenotropic and polytropic retrovirus receptor 1)
- NDUFA8 (NADH:ubiquinone oxidoreductase subunit A8)
- CAPNS2 (calpain small subunit 2)
- NDUFB3 (NADH:ubiquinone oxidoreductase subunit B3)
- PKP1 (plakophilin 1)

Lower abundance (100):
PLEKHO2, ARFGEF1, WDR44, MAD2L1, P3H4, VPS52, ACAP2, RNF138, C11orf16, RRAGC, OSBPL1A, BCL10, CDC34, PINX1, TCF12, UPF3B, DES, MGAT4B, ARID3A, DMKN, ZNF24, ZMIZ1, MGMT, SLC20A2, FN3KRP,
POLR3K, ELOA, ZC3HAV1L, BLOC1S3, GIT2, URM1, TMEM132A, HFE, UBE3C, CCDC50, STK39, RPP25, USP29, MAD2L2, ZNF362, ZC2HC1A, PRAF2, KANK1, CAMK2D, SRGAP1, MST1R, CFAP70, TRAFD1, C1orf50, PLBD2,
LDAH, BLOC1S2, HNRNPLL, GPT2, CWF19L2, TSLIG1, CLU, GMFG, PGK2, ARL2BP, FNBP1, SLC25A20, WASH6P, BTN2A1, AMBP, GTPBP2, PRPSAP1, PDK1, OSGEPL1, KDF1, MYO9B, ASB2, IL18R1, SMARCD1, LIMD1,
MFSD1, PNP, NT5E, CDC50B, PHLDA1, EPB41L5, HBS1L, ME2, TBCD, FAS, STAU2, ACTR1B, BCORL1, IFRD2, OGFOD3, AP1S2, CRTC2, SCEL, HAO2, GPATCH11, VPS28, PFKFB3, MAP2, STS, TRIM3

Set: HT-3
cell line derived from Cervical Carcinoma Metastasis (Cell Model Passports, SIDM00679)
Link: https://cellmodelpassports.sanger.ac.uk/passports/SIDM00679
